Organism: Homo sapiens
Source: miEAA, GO Annotations indirect mature

microRNAs (69):
- hsa-miR-130b-3p
- hsa-miR-6840-3p
- hsa-miR-1273h-5p
- hsa-miR-6785-5p
- hsa-let-7d-5p
- hsa-miR-450a-1-3p
- hsa-miR-4728-5p
- hsa-miR-3117-3p
- hsa-let-7i-5p
- hsa-miR-6499-3p
- hsa-miR-6086
- hsa-miR-181a-5p
- hsa-miR-3689b-3p
- hsa-miR-6780a-5p
- hsa-miR-4761-5p
- hsa-miR-545-5p
- hsa-miR-887-5p
- hsa-miR-2467-5p
- hsa-miR-1227-3p
- hsa-miR-6807-5p
- hsa-miR-1258
- hsa-let-7a-5p
- hsa-let-7e-5p
- hsa-miR-6778-5p
- hsa-miR-4500
- hsa-miR-6779-5p
- hsa-miR-6788-5p
- hsa-miR-3689a-3p
- hsa-miR-3122
- hsa-let-7c-5p
- hsa-miR-1233-5p
- hsa-miR-16-1-3p
- hsa-miR-3927-3p
- hsa-miR-7106-5p
- hsa-miR-4774-3p
- hsa-miR-665
- hsa-miR-1197
- hsa-miR-4284
- hsa-let-7f-5p
- hsa-miR-383-5p
- hsa-miR-30c-1-3p
- hsa-miR-625-5p
- hsa-let-7b-5p
- hsa-miR-4775
- hsa-miR-4645-3p
- hsa-miR-3913-5p
- hsa-miR-149-3p
- hsa-miR-26a-5p
- hsa-miR-6883-5p
- hsa-miR-6831-5p
- hsa-miR-4699-5p
- hsa-miR-6516-5p
- hsa-miR-6513-5p
- hsa-miR-3689c
- hsa-miR-98-5p
- hsa-miR-124-3p
- hsa-miR-30b-3p
- hsa-miR-377-5p
- hsa-miR-550b-2-5p
- hsa-miR-7977
- hsa-miR-4451
- hsa-miR-455-3p
- hsa-miR-29a-3p
- hsa-let-7g-5p
- hsa-miR-4458
- hsa-miR-3152-5p
- hsa-miR-383-3p
- hsa-miR-30c-2-3p
- hsa-miR-6799-5p

microRNA set: negative regulation of T cell mediated immune response to tumor cell (GO:0002841)
